Life stage: 396 min post first-cleavage Ce
Species: Caenorhabditis elegans
Database: WormBase development annotations
Description: The time period encompassing the 396th minute post first cleavage at 20 Centigrade with respect to Sulston's lineage tree.
Identifier: WBls:0000507
Parent terms: is a occurrent; is a C. elegans life stage occurring during comma embryo; part of comma embryo Ce

Genes expressed at this stage: WBPaper00040986 (56):
alr-1, ama-1, attf-4, C25D7.10, C50F7.5, cdc-5L, ceh-16, ceh-21, ceh-41, ceh-43, ceh-6, cep-1, cnd-1, dhhc-10, die-1, dsl-1, egl-27, egl-5, elt-1, elt-6, eor-1, F21D5.9, fkh-4, gadr-1, ges-1,
glp-1, lin-26, lin-39, lsy-27, mab-5, madf-10, mnm-2, moe-3, myrf-2, nfyb-1, nhr-171, nhr-23, nhr-25, nhr-49, nhr-68, nhr-69, pal-1, pgp-3, pha-4, R144.3, rad-54.L2, rbm-26, saeg-2, sdz-28, sup-37,
swsn-7, tbx-8, tps-2, ttx-3, unc-130, zip-8
